microRNA set: ZNF644
Species: Homo sapiens
Database: miEAA, NPInter precursor

microRNAs (6):
- hsa-mir-32
- hsa-mir-137
- hsa-mir-6807
- hsa-mir-181c
- hsa-mir-196a-2
- hsa-mir-6838
